Transcription factor: ZNF121 (zinc finger protein 121)
Species: Homo sapiens
Database: ChEA3 tissue library, osteoblast
Content: genes co-expressed with the factor in samples of this tissue

Co-expressed genes (300):
ZNF557, MAPK9, H2BC3, H1-4, H4C3, PLCG2, RP11-320P11.1, RIMBP3C, GPR137C, H4C6, ANKRD30BL, CTB-159G17.4, H2AC12, STON2, AC005086.3, H2AC21, LHFPL5, ZNF442, SLC25A47P1, RP1-34B20.21, PPEF2, H4C4, SNRPGP18, HSBP1P1, CTD-2008O4.1,
H4C16, ELOBP4, RP11-277I20.2, H4C5, RP11-144O23.22, RP4-777G9.1, KCNJ13, RAB37, HLA-Z, CHCHD4P5, RP11-410C4.2, RP11-176H8.1, H1-5, NFU1P2, TRAPPC2P2, RP1-102G20.4, MTRNR2L10, DIP2C-AS1, H2AC17, AC004945.1, GDAP2, EVI2A, ZNF460, RPS3AP42, SLC1A6,
AP000857.2, TAS2R9, HLA-DPB2, OR3D1P, RP11-453N18.1, RPS26P5, MARK2P8, AC083875.2, RP11-5N19.3, RP1-27C22.1, RP11-21M7.2, H4C2, TMEM14EP, RP11-3K24.3, RP11-81B10.2, GPR22, FNIP1, MTRNR2L1, PHB1P2, EIF4E2P1, APLF, PCDHGB8P, RPS16P5, AL358113.1, RP11-384L8.2,
AC007327.6, APOBEC4, RTL1, ILF2P1, RPL36AP48, H2AC4, RP11-272L13.4, VNN3P, RP11-226E21.4, RP11-170N16.2, SLC25A51, AP000769.1, PRR13P1, AC093084.1, SMG1P3, KATNBL1P2, SMG1P1, OMG, H3C3, H2AC20, MKRN5P, AC016549.1, PLLP, H2AC14, H2BC13,
BMS1P22, RP11-666A8.11, CTC-527H23.1, POU5F2, ZNF490, GPR18, H3C10, TAS2R30, MTRNR2L8, HMGB1P23, RP11-768G7.1, RP11-673D15.7, SHOC1, ACSM5, B3GAT1, RP11-1J11.1, MTRNR2L13, H2BC4, RSU1P3, H3C11, CTB-20D2.1, H2BC15, AC000367.1, BMP2KL, RP11-19G24.2,
PPP1R17, RP11-9J18.1, OR7E13P, H2AC13, CCDC171, RP13-461N9.2, RP11-420B22.2, ZBTB20, KLHL24, AP3B2, DYNC2H1, FMO3, RP11-393I2.2, SNX2P2, RALGAPA1P1, MTRNR2L12, DNAH7, RP5-916O11.3, KIAA0825, RP11-201O14.1, KRT18P12, H2AC15, H2BC7, RP11-613M10.8, KCND2,
FAM204CP, OR7E2P, ERVFRD-1, CIAO2AP1, H2BC10, AC004076.9, RP11-532F6.2, ANKAR, SMG1P4, VPS13C, RPL18P10, IL7, RP11-307N16.6, RP11-8L18.3, H2AC19, ZSWIM1, INSIG1, TRAJ5, NOTCH2NLA, RP11-124L9.1, ANAPC10P1, AP004289.1, H3C2, RPL17P17, ADAM32,
TIGD1, POMK, RP11-454F8.2, FAM133CP, NIP7P3, AC074375.1, RP11-430H12.2, ANGPTL3, RP11-467I20.4, RP11-272L13.2, HSPD1P11, DDX18P5, DELEC1, PCNAP1, ICA1L, BLID, SPATA31G1, RP11-767L7.2, RP3-453I5.2, SUMO2P14, EML2, TULP4, CCDC7, ANKRD44, NXNL2,
UHRF2P1, GAN, H4C11, TMEM33, C6orf163, SLCO4C1, LARP4P, ZNF426, TNRC6B, DUTP7, PSAPL1, RP11-43D4.2, RP11-795J1.2, TNPO1P1, ZNF141, RP11-351O1.4, H2AC7, ANKRD36C, MRPL37P1, RP11-123C21.3, RP4-728D4.3, NRSN1, B3GALNT1P1, PIAS2, DAOA,
PHF3, RP11-2J18.1, RP11-475D10.5, AP004290.1, OR12D3, RP11-180I4.1, RP11-157K17.5, IPO8P1, USH2A, ERBIN, ZNF415P1, RP11-162A12.3, COX6CP15, ARHGAP15, RLIMP1, RP11-397P13.6, H3C1, OR52D1, RBM15, TRAPPC3L, TBL1XR1, RP11-288K12.1, ETF1P2, HIPK3, RP11-211A18.1,
RP11-98J23.1, B4GALNT2, CATSPERT, TOR1AIP2, RP11-631M6.3, AC069063.2, GNG10P1, RP11-551L14.4, RP11-231N9.1, TBCAP2, PSMD10P1, UBE2FP2, KLHL11, RP5-979D14.1, RP11-182I10.2, LSM1P1, MICOS10P3, KRT18P31, RP11-484L7.2, LINGO3, RPL3P6, RNF169, CFL1P3, PM20D1, OFD1P17,
ELOA3P, KRT8P44, CEP295NL, SLC24A2, DDX3P2, TCP11L2, USP3, DNAH14, BMS1P7, MTCYBP32, POU5F1P5, RP11-193I22.2, SEPTIN7P6, NEK10, DSEL, PCCA, KRT18P60, ZNF652, LONRF2P1, AC003989.4, RP11-687F6.4, RPL21P23, TAS2R18P, RP11-424M22.1, ZNF805
